# reproductive system (part 3 of 3)

Organism: Mus musculus
Source: Alliance of Genome Resources curated wild-type expression
Aspect: anatomical structure
Further genes annotated only to more specific terms: 7334

Genes expressed here, continued:
- Runx2: (TS22, RNA in situ) PMID:14681479
- Pou3f2 (POU domain, class 3, transcription factor 2): (TS22, RNA in situ) PMID:14681479
- Gtf2ird1: (TS19, immunohistochemistry) PMID:12971990
- Apba2: (TS22, RNA in situ) PMID:14681479
- Cbr1: (TS22, RNA in situ) PMID:14681479
- Itpk1: (TS22, RNA in situ) PMID:14681479
- Hmbs: (TS22, RNA in situ) PMID:14681479
- Mau2: (TS22, RNA in situ) PMID:14681479
- Dicer1: (TS22, RNA in situ) PMID:14681479
- Atp5pf: (TS22, RNA in situ) PMID:14681479
- Dmrta2: (TS22, RNA in situ) PMID:14681479
- Cbx1: (TS22, RNA in situ) PMID:14681479
- Six1: (TS20, RNA in situ) PMID:7720577
- Ofd1: (TS20, RNA in situ) PMID:11179005
- Psmc3: (TS22, RNA in situ) PMID:14681479
- Ppt1: (TS22, RNA in situ) PMID:14681479
- Tcf7: (TS22, RNA in situ) PMID:14681479
- Gclc: (TS22, RNA in situ) PMID:14681479
- Npr1: (TS22, RNA in situ) PMID:14681479
- Pdha1: (TS22, RNA in situ) PMID:14681479
- Mupc: (TS22, RNA in situ) PMID:14681479
- Ckm: (TS22, RNA in situ) PMID:14681479
- Pde4b: (TS22, RNA in situ) PMID:14681479
- Lancl1: (TS22, RNA in situ) PMID:14681479
- Pcyt2: (TS22, RNA in situ) PMID:14681479
- Sgo1: (TS22, RNA in situ) PMID:14681479
- Tdrd1: (TS19, RT-PCR) PMID:14550528
- Ebf4: (TS20, RNA in situ) PMID:15261831
- Mageh1: (TS22, RNA in situ) PMID:14681479
- Mapk3: (TS22, RNA in situ) PMID:14681479
- Gpr101: (TS22, RNA in situ) PMID:14681479
- Tcf7l1: (TS22, RNA in situ) PMID:14681479
- Aff3 (AF4/FMR2 family, member 3): (TS22, RNA in situ) PMID:14681479
- Top2a (topoisomerase (DNA) II alpha): (TS22, RNA in situ) PMID:14681479
- Slc35b4: (TS22, RNA in situ) PMID:14681479
- Sfn: (TS22, RNA in situ) PMID:14681479
- Fam114a2: (TS22, RNA in situ) PMID:14681479
- Hoxa13: (TS20, knock-in reporter) PMID:12783783
- Islr: (TS23, RNA in situ) PMID:21267068
- Pde5a (phosphodiesterase 5A, cGMP-specific): (TS22, RNA in situ) PMID:14681479
- Cnr1: (TS22, RNA in situ) PMID:14681479
- Atp5mf: (TS22, RNA in situ) PMID:14681479
- Pank4: (TS22, RNA in situ) PMID:14681479
- Wnt8a (WNT family member 8A): (TS22, RNA in situ) PMID:14681479
- Plod2: (TS22, RNA in situ) PMID:14681479
- Cdh16: (TS20, RNA in situ) PMID:10473139
- Mgat4a: (TS22, RNA in situ) PMID:14681479
- Nme1: (TS22, RNA in situ) PMID:14681479
- Plau (plasminogen activator, urokinase): (TS22, RNA in situ) PMID:14681479
- Rai14: (TS23, RNA in situ) PMID:11042181
- Cdh8: (TS22, RNA in situ) PMID:14681479
- Slc45a3: (TS22, RNA in situ) PMID:14681479
- Aldh2 (aldehyde dehydrogenase 2, mitochondrial): (TS22, RNA in situ) PMID:14681479
- Gata6: (TS21, RNA in situ) PMID:8660897
- Mboat2: (TS22, RNA in situ) PMID:14681479
- Syt3: (TS22, RNA in situ) PMID:14681479
- Sema7a: (TS22, RNA in situ) PMID:14681479
- Hnf1b: (TS22, RNA in situ) PMID:14681479
- Aldh1a2 (aldehyde dehydrogenase family 1, subfamily A2): (TS26, RNA in situ) PMID:9106168; (TS21, RNA in situ); 1 more
- Dlx6: (TS22, RNA in situ) PMID:14681479
- Plcb4: (TS22, RNA in situ) PMID:14681479
- Fech: (TS22, RNA in situ) PMID:14681479
- Calm2: (TS22, RNA in situ) PMID:14681479
- Fzd2: (TS22, RNA in situ) PMID:14681479
- Fgf10: (TS22, RNA in situ) PMID:14681479; (TS25, RNA in situ)
- Sfrp1: (TS22, RNA in situ) PMID:14681479
- Ndufs3: (TS22, RNA in situ) PMID:14681479
- Agpat3: (TS22, RNA in situ) PMID:14681479
- Atxn7: (TS23, RNA in situ) PMID:21267068
- Rev3l: (TS22, RNA in situ) PMID:14681479
- Hs6st3: (TS22, RNA in situ) PMID:15499561
- Pde3b: (TS22, RNA in situ) PMID:14681479
- Plpp3: (TS22, RNA in situ) PMID:14681479
- Chat: (TS22, RNA in situ) PMID:14681479
- Tgm2: (TS22, RNA in situ) PMID:14681479
- Cryzl1: (TS22, RNA in situ) PMID:14681479
- Lrp5: (TS28, RNA in situ); (TS22, RNA in situ) PMID:14681479; 1 more
- Pdgfrb: (TS25, RNA in situ)
- Aldh1l1: (TS22, RNA in situ) PMID:14681479
- Amhr2: (TS25, RNA in situ)
- Mthfd1: (TS22, RNA in situ) PMID:14681479
- Slc38a7 (solute carrier family 38, member 7): (TS22, RNA in situ) PMID:14681479
- Gnai2: (TS22, RNA in situ) PMID:14681479
- Rpn1: (TS22, RNA in situ) PMID:14681479
- Map2k4: (TS22, RNA in situ) PMID:14681479
- Agpat5: (TS22, RNA in situ) PMID:14681479
- Macroh2a1: (TS22, RNA in situ) PMID:14681479
- Xpo1: (TS22, RNA in situ) PMID:14681479
- Usp16: (TS22, RNA in situ) PMID:14681479
- Map4k3: (TS22, RNA in situ) PMID:14681479
- Adsl: (TS22, RNA in situ) PMID:14681479
- Chrnb2 (cholinergic receptor nicotinic beta 2 subunit): (TS22, RNA in situ) PMID:14681479
- Efna3: (TS22, RNA in situ) PMID:14681479
- Icmt: (TS22, RNA in situ) PMID:14681479
- Mllt3: (TS20, knock-in reporter) PMID:12242306; (TS17, knock-in reporter) PMID:12242306; 2 more
- Hoxb13: (TS23, RNA in situ)
- Sar1a: (TS23, RNA in situ) PMID:21267068
- Mef2c: (TS22, RNA in situ) PMID:14681479
- Patz1: (TS22, RNA in situ) PMID:14681479
- Nampt: (TS22, RNA in situ) PMID:14681479
- Twf1: (TS22, RNA in situ) PMID:14681479
- Rsph1: (TS22, RNA in situ) PMID:14681479
- Ooep: (TS22, RNA in situ) PMID:14681479
- Ext1: (TS22, RNA in situ) PMID:14681479
- Mcm5: (TS22, RNA in situ) PMID:14681479
- Col17a1: (TS21, RNA in situ)
- Pcsk1n: (TS22, RNA in situ) PMID:14681479
- Ldhb: (TS22, RNA in situ) PMID:14681479
- Tkt: (TS22, RNA in situ) PMID:14681479
- Aurkaip1: (TS22, RNA in situ) PMID:14681479
- Foxj2 (forkhead box J2): (TS22, RNA in situ) PMID:14681479
- Sst: (TS22, RNA in situ) PMID:14681479
- Cdh4: (TS22, RNA in situ) PMID:14681479
- Ndufv2: (TS22, RNA in situ) PMID:14681479
- Pcdh9: (TS22, RNA in situ) PMID:14681479
- Mafg: (TS22, RNA in situ) PMID:14681479
- Emx2 (empty spiracles homeobox 2): (TS20, RNA in situ); (TS20, RNA in situ) PMID:1352754; 2 more
- Calm3: (TS22, RNA in situ) PMID:14681479
- Rr563: (TS21, RNA in situ) PMID:11874916
- Rr562: (TS21, RNA in situ) PMID:11874916
- G3bp1: (TS22, RNA in situ) PMID:14681479
- Aldoa (aldolase A, fructose-bisphosphate): (TS22, RNA in situ) PMID:14681479
- Hsd3b6: (TS22, RNA in situ) PMID:14681479
- Igfbpl1: (TS22, RNA in situ) PMID:14681479
- Map3k5: (TS22, RNA in situ) PMID:14681479
- Ivd: (TS22, RNA in situ) PMID:14681479
- Cerk: (TS22, RNA in situ) PMID:14681479
- Itga6: (TS25, RNA in situ)
- Cdh13: (TS22, RNA in situ) PMID:14681479
- Enpp2: (TS22, RNA in situ) PMID:14681479
- Pcbp3: (TS22, RNA in situ) PMID:14681479
- Traf4: (TS22, RNA in situ) PMID:14681479
- Pcp4: (TS22, RNA in situ) PMID:14681479
- Fgfr2: (TS22, RNA in situ) PMID:14681479
- Fdps: (TS22, RNA in situ) PMID:14681479
- Adat1: (TS22, RNA in situ) PMID:14681479
- Pdxk: (TS22, RNA in situ) PMID:14681479
- Ndufab1: (TS22, RNA in situ) PMID:14681479
- Wfdc2: (TS20, RNA in situ)
- Spag5: (TS22, RNA in situ) PMID:14681479
- Hmgcs2: (TS23, RNA in situ); (TS22, RNA in situ); 3 more
- Soat1: (TS22, RNA in situ) PMID:14681479
- Dlx5: (TS22, RNA in situ) PMID:14681479
- Adarb2 (adenosine deaminase, RNA-specific, B2): (TS22, RNA in situ) PMID:14681479
- Rhoj: (TS23, RNA in situ) PMID:21267068
- Pcx: (TS22, RNA in situ) PMID:14681479
- Abcg4: (TS22, RNA in situ) PMID:14681479
- Rarg: (TS17, RNA in situ) PMID:1353971
- Tenm1: (TS22, RNA in situ) PMID:14681479
- Map3k7cl: (TS22, RNA in situ) PMID:14681479
- Kit: (TS25, RNA in situ); (TS20, RNA in situ)
- Mapk1: (TS22, RNA in situ) PMID:14681479
- Gpld1: (TS22, RNA in situ) PMID:14681479
- Krt7: (TS25, RNA in situ)
- Dct: (TS22, RNA in situ) PMID:14681479
- Neurog3: (TS22, RNA in situ) PMID:14681479
- Dpyd: (TS22, RNA in situ) PMID:14681479
- Zfy2: (TS20, immunohistochemistry) PMID:1449792
- Jag1: (TS25, RNA in situ)
- Tacr3: (TS22, RNA in situ) PMID:14681479
- Islr2: (TS22, RNA in situ) PMID:14681479
- Hsd11b1: (TS22, RNA in situ) PMID:14681479
- Sv2b: (TS22, RNA in situ) PMID:14681479
- Prodh2: (TS22, RNA in situ) PMID:14681479
- Msn: (TS23, RNA in situ) PMID:21267068
- Cdo1 (cysteine dioxygenase 1, cytosolic): (TS22, RNA in situ) PMID:14681479
- Setd7: (TS22, RNA in situ) PMID:14681479
- Bmi1: (TS25, RNA in situ); (TS22, RNA in situ) PMID:14681479
- Cnih2: (TS22, RNA in situ) PMID:14681479
- Drd1: (TS22, RNA in situ) PMID:14681479
- Hadha: (TS22, RNA in situ) PMID:14681479
- Syt11: (TS22, RNA in situ) PMID:14681479
- Gpx3: (TS22, RNA in situ) PMID:14681479
- Tcf12: (TS22, RNA in situ) PMID:14681479
- Rgs5: (TS25, RNA in situ)
- Itga3: (TS25, RNA in situ); (TS22, RNA in situ) PMID:14681479
- Slit2: (TS22, RNA in situ) PMID:14681479
- Pla2g7 (phospholipase A2, group VII (platelet-activating factor acetylhydrolase, plasma)): (TS22, RNA in situ) PMID:14681479
- Ubr4: (TS22, RNA in situ) PMID:14681479
- Tbr1: (TS22, RNA in situ) PMID:14681479
- Ifit1: (TS22, RNA in situ) PMID:14681479
- Pafah1b1 (platelet-activating factor acetylhydrolase, isoform 1b, subunit 1): (TS22, RNA in situ) PMID:14681479
- Hoxa2: (TS22, RNA in situ) PMID:14681479
- Golga4: (TS22, RNA in situ) PMID:14681479
- Il4ra: (TS20, RT-PCR) PMID:8626013
- Tomm70a: (TS22, RNA in situ) PMID:14681479
- Qars1 (glutaminyl-tRNA synthetase 1): (TS22, RNA in situ) PMID:14681479
- Cdh2 (cadherin 2): (TS22, RNA in situ) PMID:14681479
- Ebf1: (TS22, RNA in situ) PMID:14681479
- Sepsecs: (TS22, RNA in situ) PMID:14681479
- Cdh11 (cadherin 11): (TS22, RNA in situ) PMID:14681479; (TS20, RNA in situ)
- Farsb: (TS22, RNA in situ) PMID:14681479
- Pnp: (TS22, RNA in situ) PMID:14681479
- Gria1: (TS22, RNA in situ) PMID:14681479
- Slc27a3 (solute carrier family 27 (fatty acid transporter), member 3): (TS22, RNA in situ) PMID:14681479
- Hnrnpdl: (TS22, RNA in situ) PMID:14681479
- Pdk3: (TS22, RNA in situ) PMID:14681479
- Lgr5 (leucine rich repeat containing G protein coupled receptor 5): (TS21, RNA in situ)
- Gpx4: (TS22, RNA in situ) PMID:14681479
- Elf4: (TS22, RNA in situ) PMID:14681479
- Ptprf: (TS22, RNA in situ) PMID:9784606
- Mansc1: (TS22, RNA in situ) PMID:14681479
- Tgm3 (transglutaminase 3, E polypeptide): (TS22, RNA in situ) PMID:14681479
- Dusp14: (TS22, RNA in situ) PMID:14681479
- Kmt2e: (TS22, RNA in situ) PMID:14681479
- Kars1: (TS22, RNA in situ) PMID:14681479
- St6gal1: (TS22, RNA in situ) PMID:14681479
- Dusp9: (TS22, RNA in situ) PMID:14681479
- Elovl5: (TS22, RNA in situ) PMID:14681479
- Impa2: (TS22, RNA in situ) PMID:14681479
- Serpinf1: (TS22, RNA in situ) PMID:14681479; (TS23, RNA in situ) PMID:21267068
- Pbk: (TS22, RNA in situ) PMID:14681479
- Gfra1: (TS21, RNA in situ)
- Ctps2: (TS22, RNA in situ) PMID:14681479
- E2f6: (TS22, RNA in situ) PMID:14681479
- Il2rg: (TS20, RT-PCR) PMID:8626013
- S100b: (TS22, RNA in situ) PMID:14681479
- Arid1a: (TS22, RNA in situ) PMID:14681479
- Igf2 (insulin-like growth factor 2): (TS23, RNA in situ) PMID:21267068; (TS22, RNA in situ) PMID:14681479
- Gstm4: (TS22, RNA in situ) PMID:14681479
- Axin2: (TS28, RNA in situ); (TS25, RNA in situ); 1 more
- Plcl2: (TS22, RNA in situ) PMID:14681479
- Ca8 (carbonic anhydrase 8): (TS22, RNA in situ) PMID:14681479
- Dmrtc1c2: (TS22, RNA in situ); (TS20, RNA in situ); 2 more
- Ddost: (TS22, RNA in situ) PMID:14681479
- E2f3: (TS22, RNA in situ) PMID:14681479
- Akr1a1: (TS22, RNA in situ) PMID:14681479
- Itpa: (TS22, RNA in situ) PMID:14681479
- Rad21: (TS22, RNA in situ) PMID:14681479
- Trit1: (TS22, RNA in situ) PMID:14681479
- Trib2: (TS22, RNA in situ) PMID:14681479
- Tle3: (TS22, RNA in situ) PMID:14681479
- Zfp358: (TS22, RNA in situ) PMID:14681479
- Upk3bl: (TS23, RNA in situ)
- Plp1 (proteolipid protein (myelin) 1): (TS22, RNA in situ) PMID:14681479
- Sptlc3: (TS22, RNA in situ) PMID:14681479
- Pde4dip: (TS22, RNA in situ) PMID:14681479
- Dtx1: (TS22, RNA in situ) PMID:14681479
- Tmem131l (transmembrane 131 like): (TS22, RNA in situ) PMID:14681479
- Ncoa6: (TS22, RNA in situ) PMID:14681479
- Idh2: (TS22, RNA in situ) PMID:14681479
- Sox15: (TS19, RT-PCR) PMID:12915303
- Elf1: (TS22, RNA in situ) PMID:14681479
- Prpf40a: (TS22, RNA in situ) PMID:14681479
- Spast: (TS22, RNA in situ) PMID:14681479
- Gata1: (TS22, RNA in situ) PMID:14681479
- Fgf13: (TS22, RNA in situ) PMID:14681479
- Arid1b: (TS22, RNA in situ) PMID:14681479
- Kcnq1 (potassium voltage-gated channel, subfamily Q, member 1): (TS27, RT-PCR) PMID:9799609
- Acox1: (TS22, RNA in situ) PMID:14681479
- Nfrkb: (TS22, RNA in situ) PMID:14681479
- Jam2: (TS22, RNA in situ) PMID:14681479
- Lsamp: (TS22, RNA in situ) PMID:14681479
- Zfy1: (TS20, immunohistochemistry) PMID:1449792
- S100a10: (TS22, RNA in situ) PMID:14681479
- Rtn2: (TS22, RNA in situ) PMID:14681479
- Ddx5: (TS22, RNA in situ) PMID:14681479
- Tmod3: (TS22, RNA in situ) PMID:14681479
- Ywhah: (TS22, RNA in situ) PMID:14681479
- Scd2: (TS22, RNA in situ) PMID:14681479
- Gstt1: (TS22, RNA in situ) PMID:14681479
- Fstl1: (TS23, RNA in situ) PMID:21267068
- Reln: (TS22, RNA in situ) PMID:14681479
- Rasip1: (TS23, RNA in situ) PMID:21267068
- Pold3: (TS22, RNA in situ) PMID:14681479
- Cdh15: (TS22, RNA in situ) PMID:14681479
- Krt14: (TS25, RNA in situ)
- Nxn: (TS23, RNA in situ) PMID:21267068
- Gstm1: (TS22, RNA in situ) PMID:14681479
- Oat: (TS22, RNA in situ) PMID:14681479
- Acaa2: (TS22, RNA in situ) PMID:14681479
- Fabp3: (TS22, RNA in situ) PMID:14681479
- Th: (TS22, RNA in situ) PMID:14681479
- Atp6v1d: (TS22, RNA in situ) PMID:14681479
- Polr2a: (TS22, RNA in situ) PMID:14681479
- Abcc4: (TS22, RNA in situ) PMID:14681479
- Abl1: (TS22, RNA in situ) PMID:14681479
- Slc22a13: (TS22, RNA in situ) PMID:14681479
- Sema3a: (TS22, RNA in situ) PMID:14681479
- Ube2g2: (TS22, RNA in situ) PMID:14681479
- Wif1: (TS27, RNA in situ); (TS21, RNA in situ); 4 more
- Pola2: (TS22, RNA in situ) PMID:14681479
- Acsl3: (TS22, RNA in situ) PMID:14681479
- Lrp6: (TS22, RNA in situ) PMID:14681479
- Dlx1 (distal-less homeobox 1): (TS22, RNA in situ) PMID:14681479
- Gins1: (TS22, RNA in situ) PMID:14681479
- Ccnl2: (TS22, RNA in situ) PMID:14681479
- Pcdha: (TS22, RNA in situ) PMID:14681479
- Gyg1: (TS22, RNA in situ) PMID:14681479
- Thra: (TS22, RNA in situ) PMID:14681479
- Chkb: (TS22, RNA in situ) PMID:14681479
- Ndufb10: (TS22, RNA in situ) PMID:14681479
- Gstm2: (TS22, RNA in situ) PMID:14681479
- Wnt7a: (TS25, RNA in situ)
- Dab1: (TS22, RNA in situ) PMID:14681479
- Nt5c3: (TS22, RNA in situ) PMID:14681479
- Cemip2: (TS22, RNA in situ) PMID:14681479
- Tmeff1: (TS22, RNA in situ) PMID:14681479
- Man2b1 (mannosidase 2, alpha B1): (TS22, RNA in situ) PMID:14681479
- Lmo2: (TS22, RNA in situ) PMID:14681479
- Esco1: (TS22, RNA in situ) PMID:14681479
- Clock: (TS22, RNA in situ) PMID:14681479
- Nr5a1: (TS22, RNA in situ) PMID:14681479
- Per2: (TS22, RNA in situ) PMID:14681479
- Foxd1: (TS22, RNA in situ) PMID:14681479
- Tgtp1: (TS22, RNA in situ) PMID:14681479
- Meox1: (TS21, RNA in situ) PMID:1363541
- Ctsa: (TS22, RNA in situ) PMID:14681479
- Espl1: (TS22, RNA in situ) PMID:14681479
- Igf1: (TS22, RNA in situ) PMID:14681479
- Armcx2: (TS19, RNA in situ) PMID:15759267
- Copg1: (TS22, RNA in situ) PMID:14681479
- Prnp: (TS28, RNA in situ)
- Pgam1 (phosphoglycerate mutase 1): (TS22, RNA in situ) PMID:14681479
- Lars1: (TS22, RNA in situ) PMID:14681479
- Mboat1 (membrane bound O-acyltransferase domain containing 1): (TS22, RNA in situ) PMID:14681479
- Hsd17b10: (TS22, RNA in situ) PMID:14681479
- Stmn4: (TS22, RNA in situ) PMID:14681479
- Ndel1: (TS22, RNA in situ) PMID:14681479
- Dclk2: (TS22, RNA in situ) PMID:14681479
- Gpt: (TS22, RNA in situ) PMID:14681479
- Dip2a: (TS22, RNA in situ) PMID:14681479
- Lalba: (TS22, RNA in situ) PMID:14681479
- Atp6v1h: (TS22, RNA in situ) PMID:14681479
- Bmp2: (TS25, RNA in situ)
- Pde4a (phosphodiesterase 4A, cAMP specific): (TS22, RNA in situ) PMID:14681479
- Nek7: (TS22, RNA in situ) PMID:14681479
- Polr2l (polymerase (RNA) II (DNA directed) polypeptide L): (TS22, RNA in situ) PMID:14681479
- Plcg1: (TS22, RNA in situ) PMID:14681479
- Slco4c1: (TS22, RNA in situ) PMID:14681479
- Iigp1: (TS22, RNA in situ) PMID:14681479
- Bdh2: (TS22, RNA in situ) PMID:14681479
- Acp1 (acid phosphatase 1, soluble): (TS22, RNA in situ) PMID:14681479
- Fubp3: (TS22, RNA in situ) PMID:14681479
- Rpe: (TS22, RNA in situ) PMID:14681479
- Sgk3: (TS22, RNA in situ) PMID:14681479
- Marcksl1: (TS22, RNA in situ) PMID:14681479
- Clu: (TS22, RNA in situ) PMID:14681479; (TS20, RNA in situ)
- Syt7: (TS22, RNA in situ) PMID:14681479
- Bhlhe22: (TS22, RNA in situ) PMID:14681479
- Adh1 (alcohol dehydrogenase 1 (class I)): (TS22, RNA in situ) PMID:14681479
- Pura: (TS22, RNA in situ) PMID:14681479
- Ube4b: (TS22, RNA in situ) PMID:14681479
- Aass: (TS22, RNA in situ) PMID:14681479
- Gnpnat1: (TS22, RNA in situ) PMID:14681479
- Cpxm1: (TS22, RNA in situ) PMID:14681479
- Echs1: (TS22, RNA in situ) PMID:14681479
- Pten: (TS22, RNA in situ) PMID:14681479
- Elovl6: (TS22, RNA in situ) PMID:14681479
- Slc8a1: (TS22, RNA in situ) PMID:14681479
- Helz2: (TS22, RNA in situ) PMID:14681479
- Prim1: (TS22, RNA in situ) PMID:14681479
- Cad: (TS22, RNA in situ) PMID:14681479
- Wnt9a: (TS22, RNA in situ) PMID:14681479; (TS25, RNA in situ); 1 more
- Vdac2: (TS22, RNA in situ) PMID:14681479
- Nr0b1: (TS22, RNA in situ) PMID:14681479
- Glb1: (TS22, RNA in situ) PMID:14681479
- Pcdhga9: (TS23, RNA in situ) PMID:21267068
- Chrm3: (TS22, RNA in situ) PMID:14681479
- Kpna2 (karyopherin subunit alpha 2): (TS22, RNA in situ) PMID:14681479
- Suclg1 (succinate-CoA ligase, GDP-forming, alpha subunit): (TS22, RNA in situ) PMID:14681479
- Irx2: (TS22, RNA in situ) PMID:14681479
- Rspo4: (TS25, RNA in situ); (TS28, RNA in situ)
- Col18a1: (TS22, RNA in situ) PMID:14681479
- 4930422N03Rik: (TS19, RNA in situ); (TS22, RNA in situ); 3 more
- Atp6v0c: (TS22, RNA in situ) PMID:14681479
- Gan: (TS22, RNA in situ) PMID:14681479
- Smim11: (TS22, RNA in situ) PMID:14681479
- Cth: (TS22, RNA in situ) PMID:14681479
- Spi1: (TS22, RNA in situ) PMID:14681479
- Plxnc1: (TS22, RNA in situ) PMID:14681479
- Pecam1: (TS19, immunohistochemistry) PMID:18391542
- Dusp1: (TS22, RNA in situ) PMID:14681479
- Mtmr6: (TS22, RNA in situ) PMID:14681479
- Tmem176b (transmembrane protein 176B): (TS22, RNA in situ) PMID:14681479
- Map2k2: (TS22, RNA in situ) PMID:14681479
- Smad1: (TS22, RNA in situ) PMID:14681479; (TS25, RNA in situ) PMID:9566949
- Otx1: (TS22, RNA in situ) PMID:14681479
- Kifc5b: (TS22, RNA in situ) PMID:14681479
- Polr1a: (TS22, RNA in situ) PMID:14681479
- Snw1 (SNW domain containing 1): (TS22, RNA in situ) PMID:14681479
- Dazap1: (TS22, RNA in situ) PMID:14681479
- Tars1: (TS22, RNA in situ) PMID:14681479
- Fzd10: (TS22, RNA in situ) PMID:14681479
- Gpx6: (TS22, RNA in situ) PMID:14681479
- Fasn: (TS22, RNA in situ) PMID:14681479
- Epha5: (TS17, RNA in situ) PMID:9221918
- Auts2: (TS22, RNA in situ) PMID:14681479
- Lipg: (TS22, RNA in situ) PMID:14681479
- Bckdha: (TS22, RNA in situ) PMID:14681479
- Gsn: (TS22, RNA in situ) PMID:14681479
- Pdk1: (TS22, RNA in situ) PMID:14681479
- Pfkl: (TS22, RNA in situ) PMID:14681479
- Chaf1b: (TS22, RNA in situ) PMID:14681479
- Aff4: (TS22, RNA in situ) PMID:14681479
- Os9: (TS22, RNA in situ) PMID:14681479
- Ar: (TS22, RNA in situ) PMID:14681479; (TS26, immunohistochemistry) PMID:11735006
- Kyat1: (TS22, RNA in situ) PMID:14681479
- Gmpr: (TS22, RNA in situ) PMID:14681479
- Lrrc3: (TS22, RNA in situ) PMID:14681479
- Skida1: (TS23, RNA in situ) PMID:21267068
- Crabp1: (TS25, RNA in situ); (TS22, RNA in situ) PMID:14681479
- Hs6st1: (TS22, RNA in situ) PMID:14681479
- Cnih1: (TS22, RNA in situ) PMID:14681479
- Elf3: (TS25, RNA in situ)
- Kpna4: (TS22, RNA in situ) PMID:14681479
- Entpd3: (TS22, RNA in situ) PMID:14681479
- Ca2: (TS22, RNA in situ) PMID:14681479
- Maz (MYC-associated zinc finger protein (purine-binding transcription factor)): (TS22, RNA in situ) PMID:14681479
- Gpx8: (TS23, RNA in situ) PMID:21267068
- Dusp7: (TS22, RNA in situ) PMID:14681479
- Snai3: (TS25, RNA in situ)
- Lef1: (TS28, RNA in situ); (TS25, RNA in situ); 1 more
- Ptk2: (TS25, RNA in situ)
- Smc1a: (TS22, RNA in situ) PMID:14681479
- Flot1 (flotillin 1): (TS22, RNA in situ) PMID:14681479
- Alx4: (TS22, RNA in situ) PMID:14681479
- Efnb1: (TS22, RNA in situ) PMID:14681479
- Bach1: (TS22, RNA in situ) PMID:14681479
- Mpzl2: (TS23, RNA in situ)
- Prdx6b: (TS22, RNA in situ) PMID:14681479
- Mthfr: (TS22, RNA in situ) PMID:14681479
- Tnni3: (TS22, RNA in situ) PMID:14681479
- Atp6v1b2: (TS22, RNA in situ) PMID:14681479
- Sry: (TS21, RT-PCR) PMID:8617507; (TS19, immunohistochemistry) PMID:18391542
- Cdca7: (TS22, RNA in situ) PMID:14681479
- Mdh1: (TS22, RNA in situ) PMID:14681479
- Rpp14: (TS22, RNA in situ) PMID:14681479
- Csnk2a2: (TS22, RNA in situ) PMID:14681479
- Nfia: (TS22, RNA in situ) PMID:14681479
- Ak4: (TS22, RNA in situ) PMID:14681479
- Zfp36l1: (TS23, RNA in situ) PMID:21267068
- Nrk: (TS22, RNA in situ) PMID:14681479
- Cds1: (TS22, RNA in situ) PMID:14681479
- Gas1 (growth arrest specific 1): (TS22, RNA in situ) PMID:14681479
- Atp5mg (ATP synthase membrane subunit g): (TS22, RNA in situ) PMID:14681479
- Dzip1: (TS23, RNA in situ) PMID:21267068
- Abcf2: (TS22, RNA in situ) PMID:14681479
- Odc1: (TS22, RNA in situ) PMID:14681479
- Nkx2-4: (TS22, RNA in situ) PMID:14681479
- Acaa1a: (TS22, RNA in situ) PMID:14681479
- Slc35f2: (TS22, RNA in situ) PMID:14681479
- Hdc: (TS22, RNA in situ) PMID:14681479
- Edar: (TS25, RNA in situ); (TS26, RNA in situ)
- Acly: (TS22, RNA in situ) PMID:14681479
- Gsto2: (TS22, RNA in situ) PMID:14681479
- Phc1: (TS20, RNA in situ); (TS22, RNA in situ) PMID:14681479
- Rac1: (TS25, RNA in situ)
- L1cam: (TS22, RNA in situ) PMID:14681479
- Tbp: (TS20, RT-PCR) PMID:8626013
- Sox10: (TS25, RNA in situ)
- Lhx6 (LIM homeobox protein 6): (TS22, RNA in situ) PMID:14681479
- Slc5a3: (TS22, RNA in situ) PMID:14681479
- Got2: (TS22, RNA in situ) PMID:14681479
- Arg2: (TS22, RNA in situ) PMID:14681479
- Atp5pd: (TS22, RNA in situ) PMID:14681479
- Slc27a6: (TS22, RNA in situ) PMID:14681479
- Twist2 (twist basic helix-loop-helix transcription factor 2): (TS24, RNA in situ); (TS25, RNA in situ)
- Lhx3: (TS22, RNA in situ) PMID:14681479
- Nfib: (TS22, RNA in situ); (TS21, RNA in situ)
- Ifit2: (TS22, RNA in situ) PMID:14681479
- Mtpn: (TS22, RNA in situ) PMID:14681479
- Adss2: (TS22, RNA in situ) PMID:14681479
- Ezr: (TS22, RNA in situ) PMID:14681479
- Hand1: (TS22, RNA in situ) PMID:14681479
- Rspo3: (TS28, RNA in situ); (TS25, RNA in situ)
- Nt5e: (TS22, RNA in situ) PMID:14681479
- Mmp15: (TS22, RNA in situ) PMID:14681479
- Pnck: (TS22, RNA in situ) PMID:14681479
- Pla2g2f: (TS22, RNA in situ) PMID:14681479
- Sod1: (TS22, RNA in situ) PMID:14681479
- Dgat1 (diacylglycerol O-acyltransferase 1): (TS22, RNA in situ) PMID:14681479
- Ctdsp2: (TS23, RNA in situ) PMID:21267068
- Atp5mc2: (TS22, RNA in situ) PMID:14681479
- Tenm3: (TS22, RNA in situ) PMID:14681479
- Mylip: (TS22, RNA in situ) PMID:14681479
- Sephs2: (TS22, RNA in situ) PMID:14681479
- Pfkm: (TS22, RNA in situ) PMID:14681479
- Lap3: (TS22, RNA in situ) PMID:14681479
- Met: (TS20, RNA in situ) PMID:10588883
- Stag1: (TS22, RNA in situ) PMID:14681479
- Sdhb: (TS22, RNA in situ) PMID:14681479
- Bub1b (BUB1B, mitotic checkpoint serine/threonine kinase): (TS22, RNA in situ) PMID:14681479
- Sptlc2 (serine palmitoyltransferase, long chain base subunit 2): (TS22, RNA in situ) PMID:14681479
- Dpf2: (TS22, RNA in situ) PMID:14681479
- Fzd4: (TS22, RNA in situ) PMID:14681479
- Cpt1c: (TS22, RNA in situ) PMID:14681479
- Slc30a1: (TS22, RNA in situ) PMID:14681479
- Prdx1: (TS22, RNA in situ) PMID:14681479
- Tmprss2: (TS25, RNA in situ)
- Atp5f1c: (TS22, RNA in situ) PMID:14681479
- Sfrp2: (TS22, RNA in situ) PMID:14681479
- Msto1: (TS22, RNA in situ) PMID:14681479
- Chd2: (TS22, RNA in situ) PMID:14681479
- Ttr: (TS21, RNA in situ)
- Trim25: (TS22, RNA in situ) PMID:14681479
- Krt6a: (TS21, RNA in situ)
- Ache (acetylcholinesterase): (TS22, RNA in situ) PMID:14681479
- Gstm7: (TS22, RNA in situ) PMID:14681479
- Smpd2: (TS22, RNA in situ) PMID:14681479
- Cpz: (TS22, RNA in situ) PMID:14681479
- Pip5k1a: (TS22, RNA in situ) PMID:14681479
- Plekhh1: (TS23, RNA in situ)
- Mthfd2: (TS22, RNA in situ) PMID:14681479
- Efna2 (ephrin A2): (TS22, RNA in situ) PMID:14681479
- Nrtn: (TS22, RNA in situ) PMID:14681479
- Memo1: (TS22, RNA in situ) PMID:14681479

Identifier: EMAPA:17381
Parent terms: is a organ system; part of genitourinary system
Child terms with annotated genes: mesonephros (908); gonad primordium (185); genital tubercle (1602); gonad (7758); female reproductive system (5994); male reproductive system (7014); paramesonephric duct (300); genital swelling (74); developing vasculature of reproductive system (68); coelomic epithelium of reproductive system (92); reproductive system mesenchyme (538); reproductive system epithelium (505); reproductive system gland (1258); reproductive organ (1); external genitalia (662)
